# Lung V2 (HLCA)-ann Level 4-Peribronchial Fibroblasts

Organism: Homo sapiens
Source: Enrichr library Azimuth 2023
Set type: marker genes of a cell type
Resource: https://azimuth.hubmapconsortium.org/

Genes (9):
A2M, BGN, C1S, COL1A2, COL3A1, DCN, LUM, MFAP4, MGP
